GO0060322 head development
Homo sapiens, miEAA, miRWalk GO mature

microRNAs (11):
- hsa-miR-1229-3p
- hsa-miR-148b-3p
- hsa-miR-192-5p
- hsa-miR-200c-3p
- hsa-miR-203a-3p
- hsa-miR-224-5p
- hsa-miR-27b-3p
- hsa-miR-346
- hsa-miR-375-3p
- hsa-miR-590-3p
- hsa-miR-92a-3p
